# male fan development variant

Organism: Caenorhabditis elegans
Source: WormBase phenotype annotations

Any variation in the process whose specific outcome is the progression of the male fan over time, from its formation to the mature structure, compared to control.

Genes whose perturbation gives this phenotype (3):
- egl-5 (Homeobox protein egl-5): (allele) WBPaper00024644
- kal-1 (WAP-type 'four-disulfide core): (allele) WB:WBVar00145442
- uba-1 (E1 ubiquitin-activating enzyme): (allele) WBPaper00032030

Identifier: WBPhenotype:0001366
Parent terms: is a male bursa development variant
